Transcription factor: AT3G09735 (part 1 of 3)
Species: Arabidopsis thaliana
Database: AGRIS AtRegNet

DAP-seq targets, PMID 27203113 (6566):
2-Cys Prx B, 3BETAHSD/D2, 3xHMG-box1, 3xHMG-box2, 5-FCL, 5PTASE11, 5PTase12, A7, AAE1, AAE15, AAE16, AAE17, AAE2, AAH, AAO2, AAO3, AAP4, AAPT1, AAPT2, AARE, ABA1, ABC1, ABCA4, ABCA5, ABCB11,
ABCB19, ABCB20, ABCB21, ABCB27, ABCB28, ABCB29, ABCB3, ABCC1, ABCC10, ABCC12, ABCC13, ABCC14, ABCC2, ABCC4, ABCC5, ABCC8, ABCF4, ABCF5, ABCG12, ABCG14, ABCG16, ABCG21, ABCG29, ABCG30, ABCG31,
ABCG34, ABCG39, ABCG41, ABCG6, ABCG8, ABCI15, ABCI7, ABF1, ABH1, ABI1, ABI2, ABIL1, ABO1, ABP1, ABR1, ACA2, ACA5, ACA8, ACBP5, ACC1, ACC2, ACHT4, ACI1, ACL, ACO3,
ACR10, ACR4, ACR5, ACR9, ACS, ACS2, ACS6, ACS7, ACT2, ACT7, ACT9, ADF5, ADG1, ADH1, ADK1, ADR1-L2, ADS1, AER, AFB4, AFH1, AFH14, AFO, AFR, AGAL1, AGD13,
AGD5, AGD8, AGF1, AGL20, AGL41, AGL44, AGL61, AGL62, AGL67, AGL78, AGL8, AGL94, AGO1, AGO10, AGO2, AGO6, AGP12, AGP15, AGP18, AGP19, AGP20, AGP21, AGP27, AGP41, AGT2,
AHA10, AHG1, AHL18, AHL22, AIG2, AIP3, AIR3, AIRP2, AKR2, AKR4C11, AKR4C8, AL7, ALA1, AlaAT1, ALD1, ALDH3I1, ALDH6B2, ALF5, ALG3, ALIS5, ALMT12, ALMT9, ALPHA DOX2, ALPHA-VPE, ALY3,
AME3, AMK2, AMSH1, AMT1;2, AMY1, AMY3, AN3, ANAC026, ANK, ANL2, ANNAT8, AO1, AO4, AOC4, AOP1, AOR, AOX1D, AP19, APA1, APD1, APG8A, APM1, APO3, APP1, APR1,
APR2, APR3, APS2, APT5, APX1, APX2, AR192, AR781, ARABIDILLO-1, ARABIDILLO-2, ARASP, ARC3, ARCK1, ARF1, ARF10, ARF12, ARF13, ARF19, ARF1A1C, ARF6, ARFA1E, ARFB1A, ARFB1B, ARGAH1, ARGOS,
ARI14, ARI16, ARIA, ARO1, ARO4, ARP4, ARP6, ARP7, ARPC4, ARR4, ARR6, ASA1, ASE1, ASE2, ASG1, ASG4, ASL15, ASP1, ASP5, AST91, ASY1, ASY2, ASY3, AT-HF, AT-HSFA7B,
AT-HSFB2B, AT1G01115, AT1G01225, AT1G01240, AT1G01270, AT1G01310, AT1G01320, AT1G01450, AT1G01540, AT1G01770, AT1G01830, AT1G01910, AT1G01980, AT1G02020, AT1G02080, AT1G02270, AT1G02290, AT1G02305, AT1G02420, AT1G02470, AT1G02620, AT1G02750, AT1G02813, AT1G02890, AT1G02952,
AT1G02990, AT1G03010, AT1G03022, AT1G03070, AT1G03140, AT1G03150, AT1G03230, AT1G03290, AT1G03320, AT1G03457, AT1G03560, AT1G03580, AT1G03650, AT1G03740, AT1G03760, AT1G03935, AT1G04000, AT1G04030, AT1G04150, AT1G04210, AT1G04300, AT1G04390, AT1G04445, AT1G04470, AT1G04570,
AT1G04645, AT1G04684, AT1G04700, AT1G04778, AT1G04780, AT1G04790, AT1G04890, AT1G04900, AT1G05085, AT1G05140, AT1G05170, AT1G05220, AT1G05280, AT1G05330, AT1G05430, AT1G05440, AT1G05562, AT1G05640, AT1G05650, AT1G05700, AT1G05710, AT1G05785, AT1G05840, AT1G05894, AT1G05925,
AT1G05950, AT1G05960, AT1G06070, AT1G06090, AT1G06149, AT1G06250, AT1G06320, AT1G06500, AT1G06560, AT1G06590, AT1G06640, AT1G06720, AT1G06750, AT1G06760, AT1G06810, AT1G06840, AT1G06923, AT1G06980, AT1G07190, AT1G07210, AT1G07220, AT1G07330, AT1G07400, AT1G07500, AT1G07840,
AT1G07850, AT1G07860, AT1G08040, AT1G08105, AT1G08120, AT1G08210, AT1G08410, AT1G08440, AT1G08610, AT1G08800, AT1G08845, AT1G08890, AT1G09010, AT1G09040, AT1G09060, AT1G09130, AT1G09160, AT1G09230, AT1G09320, AT1G09360, AT1G09421, AT1G09575, AT1G09660, AT1G09690, AT1G09710,
AT1G09812, AT1G09880, AT1G09935, AT1G09995, AT1G10040, AT1G10050, AT1G10090, AT1G10150, AT1G10220, AT1G10320, AT1G10340, AT1G10380, AT1G10385, AT1G10417, AT1G10490, AT1G10530, AT1G10717, AT1G10865, AT1G10880, AT1G11060, AT1G11070, AT1G11100, AT1G11160, AT1G11185, AT1G11200,
AT1G11320, AT1G11730, AT1G11880, AT1G11900, AT1G11905, AT1G11990, AT1G12320, AT1G12330, AT1G12380, AT1G12411, AT1G12790, AT1G12800, AT1G12845, AT1G12850, AT1G12870, AT1G13000, AT1G13195, AT1G13200, AT1G13230, AT1G13310, AT1G13340, AT1G13350, AT1G13360, AT1G13605, AT1G13610,
AT1G13640, AT1G13755, AT1G13820, AT1G13850, AT1G13990, AT1G14060, AT1G14120, AT1G14170, AT1G14190, AT1G14200, AT1G14310, AT1G14340, AT1G14518, AT1G14570, AT1G14600, AT1G14910, AT1G14940, AT1G14990, AT1G15002, AT1G15060, AT1G15090, AT1G15200, AT1G15260, AT1G15290, AT1G15320,
AT1G15410, AT1G15490, AT1G15610, AT1G15630, AT1G15730, AT1G15772, AT1G15970, AT1G16020, AT1G16040, AT1G16230, AT1G16360, AT1G16480, AT1G16520, AT1G16550, AT1G16635, AT1G16700, AT1G16790, AT1G16800, AT1G16840, AT1G16940, AT1G17300, AT1G17330, AT1G17495, AT1G17610, AT1G17640,
AT1G17820, AT1G17910, AT1G17970, AT1G18060, AT1G18170, AT1G18180, AT1G18230, AT1G18265, AT1G18420, AT1G18460, AT1G18550, AT1G18700, AT1G18871, AT1G18900, AT1G18910, AT1G19025, AT1G19030, AT1G19110, AT1G19170, AT1G19210, AT1G19230, AT1G19240, AT1G19290, AT1G19310, AT1G19390,
AT1G19400, AT1G19450, AT1G19485, AT1G19530, AT1G19560, AT1G19600, AT1G19660, AT1G19715, AT1G19835, AT1G20030, AT1G20120, AT1G20130, AT1G20135, AT1G20150, AT1G20180, AT1G20220, AT1G20230, AT1G20240, AT1G20370, AT1G20380, AT1G20430, AT1G20550, AT1G20570, AT1G20640, AT1G20680,
AT1G20730, AT1G20740, AT1G20760, AT1G20820, AT1G20940, AT1G20990, AT1G21050, AT1G21260, AT1G21280, AT1G21327, AT1G21330, AT1G21350, AT1G21470, AT1G21475, AT1G21528, AT1G21529, AT1G21540, AT1G21550, AT1G21560, AT1G21580, AT1G21590, AT1G21651, AT1G21660, AT1G21722, AT1G21738,
AT1G21770, AT1G21930, AT1G22040, AT1G22060, AT1G22110, AT1G22170, AT1G22180, AT1G22190, AT1G22250, AT1G22420, AT1G22510, AT1G22570, AT1G22610, AT1G22630, AT1G22700, AT1G22767, AT1G22870, AT1G22910, AT1G22950, AT1G22960, AT1G22970, AT1G22980, AT1G23030, AT1G23130, AT1G23160,
AT1G23180, AT1G23200, AT1G23230, AT1G23330, AT1G23350, AT1G23390, AT1G23510, AT1G23520, AT1G23530, AT1G23560, AT1G23620, AT1G23700, AT1G23790, AT1G23910, AT1G23940, AT1G24000, AT1G24030, AT1G24040, AT1G24130, AT1G24140, AT1G24160, AT1G24212, AT1G24220, AT1G24265, AT1G24267,
AT1G24420, AT1G24430, AT1G24580, AT1G24733, AT1G25320, AT1G25570, AT1G26090, AT1G26130, AT1G26140, AT1G26160, AT1G26170, AT1G26270, AT1G26300, AT1G26370, AT1G26400, AT1G26510, AT1G26590, AT1G26620, AT1G26660, AT1G26680, AT1G26690, AT1G26730, AT1G26750, AT1G26800, AT1G26900,
AT1G26921, AT1G27040, AT1G27090, AT1G27110, AT1G27150, AT1G27180, AT1G27190, AT1G27300, AT1G27350, AT1G27410, AT1G27470, AT1G27530, AT1G27570, AT1G27580, AT1G27671, AT1G27690, AT1G27752, AT1G27850, AT1G27900, AT1G28100, AT1G28190, AT1G28306, AT1G28350, AT1G28395, AT1G28510,
AT1G28610, AT1G29025, AT1G29030, AT1G29080, AT1G29090, AT1G29160, AT1G29220, AT1G29470, AT1G29480, AT1G29600, AT1G29630, AT1G29640, AT1G29650, AT1G29715, AT1G29730, AT1G29760, AT1G29800, AT1G29820, AT1G29880, AT1G30070, AT1G30130, AT1G30150, AT1G30180, AT1G30190, AT1G30200,
AT1G30240, AT1G30430, AT1G30440, AT1G30470, AT1G30680, AT1G30710, AT1G30760, AT1G30780, AT1G30800, AT1G30820, AT1G30925, AT1G30930, AT1G30940, AT1G30960, AT1G31050, AT1G31080, AT1G31100, AT1G31130, AT1G31150, AT1G31270, AT1G31300, AT1G31335, AT1G31370, AT1G31450, AT1G31485,
AT1G31540, AT1G31920, AT1G31935, AT1G32040, AT1G32172, AT1G32585, AT1G32630, AT1G32670, AT1G32700, AT1G32730, AT1G32740, AT1G32780, AT1G32820, AT1G32890, AT1G32920, AT1G32930, AT1G32950, AT1G33180, AT1G33230, AT1G33265, AT1G33340, AT1G33360, AT1G33415, AT1G33430, AT1G33500,
AT1G33530, AT1G33550, AT1G33590, AT1G33600, AT1G33811, AT1G33820, AT1G33830, AT1G33925, AT1G33950, AT1G34044, AT1G34200, AT1G34360, AT1G34440, AT1G34530, AT1G34545, AT1G34575, AT1G35120, AT1G35333, AT1G35350, AT1G35370, AT1G35375, AT1G35410, AT1G35435, AT1G35510, AT1G35537,
AT1G35630, AT1G35660, AT1G35820, AT1G35890, AT1G35980, AT1G35995, AT1G36050, AT1G36070, AT1G36185, AT1G36210, AT1G36360, AT1G36395, AT1G36495, AT1G36520, AT1G36570, AT1G36675, AT1G36750, AT1G36800, AT1G36925, AT1G36980, AT1G36992, AT1G37020, AT1G37030, AT1G37035, AT1G37037,
AT1G37045, AT1G37060, AT1G37275, AT1G40076, AT1G40091, AT1G40101, AT1G40390, AT1G41750, AT1G41820, AT1G41827, AT1G41870, AT1G41930, AT1G42090, AT1G42130, AT1G42150, AT1G42160, AT1G42190, AT1G42320, AT1G42350, AT1G42375, AT1G42377, AT1G42420, AT1G42430, AT1G42450, AT1G42480,
AT1G42530, AT1G42590, AT1G42655, AT1G42700, AT1G42852, AT1G43010, AT1G43030, AT1G43070, AT1G43140, AT1G43150, AT1G43180, AT1G43387, AT1G43575, AT1G43600, AT1G43630, AT1G43781, AT1G43785, AT1G43883, AT1G43910, AT1G44050, AT1G44094, AT1G44180, AT1G44414, AT1G44608, AT1G44707,
AT1G44740, AT1G44790, AT1G44820, AT1G44920, AT1G45000, AT1G45063, AT1G45170, AT1G45230, AT1G45242, AT1G45246, AT1G45403, AT1G45545, AT1G46048, AT1G46192, AT1G46552, AT1G46696, AT1G47410, AT1G47570, AT1G47705, AT1G47770, AT1G47946, AT1G47950, AT1G48080, AT1G48090, AT1G48145,
AT1G48180, AT1G48190, AT1G48220, AT1G48268, AT1G48280, AT1G48340, AT1G48360, AT1G48490, AT1G48530, AT1G48540, AT1G48550, AT1G48570, AT1G48610, AT1G48670, AT1G48730, AT1G48750, AT1G48780, AT1G48830, AT1G48840, AT1G48950, AT1G48970, AT1G49032, AT1G49050, AT1G49060, AT1G49230,
AT1G49245, AT1G49250, AT1G49360, AT1G49570, AT1G49730, AT1G49790, AT1G49920, AT1G49938, AT1G50120, AT1G50130, AT1G50140, AT1G50180, AT1G50220, AT1G50280, AT1G50390, AT1G50510, AT1G50580, AT1G50590, AT1G50630, AT1G50659, AT1G50732, AT1G50780, AT1G50920, AT1G50930, AT1G50980,
AT1G51000, AT1G51020, AT1G51035, AT1G51055, AT1G51175, AT1G51320, AT1G51330, AT1G51340, AT1G51410, AT1G51430, AT1G51538, AT1G51570, AT1G51610, AT1G51750, AT1G51805, AT1G51850, AT1G51860, AT1G51870, AT1G51910, AT1G51970, AT1G51980, AT1G52120, AT1G52343, AT1G52370, AT1G52380,
AT1G52420, AT1G52470, AT1G52540, AT1G52560, AT1G52600, AT1G52630, AT1G52710, AT1G52790, AT1G52820, AT1G52825, AT1G53050, AT1G53180, AT1G53200, AT1G53260, AT1G53370, AT1G53450, AT1G53540, AT1G53710, AT1G53820, AT1G54050, AT1G54095, AT1G54200, AT1G54215, AT1G54380, AT1G54500,
AT1G54530, AT1G54790, AT1G54840, AT1G54926, AT1G54985, AT1G55030, AT1G55170, AT1G55200, AT1G55230, AT1G55280, AT1G55290, AT1G55340, AT1G55365, AT1G55440, AT1G55460, AT1G55530, AT1G55535, AT1G55615, AT1G55680, AT1G55840, AT1G55915, AT1G55950, AT1G55964, AT1G55980, AT1G56145,
AT1G56150, AT1G56300, AT1G56310, AT1G56350, AT1G56380, AT1G56415, AT1G56418, AT1G56423, AT1G56500, AT1G56520, AT1G56540, AT1G56620, AT1G57650, AT1G57730, AT1G57830, AT1G57860, AT1G58090, AT1G58110, AT1G58170, AT1G58235, AT1G58248, AT1G58280, AT1G59453, AT1G59550, AT1G59725,
AT1G59740, AT1G59850, AT1G59860, AT1G59910, AT1G60070, AT1G60160, AT1G60180, AT1G60240, AT1G60360, AT1G60770, AT1G60783, AT1G60890, AT1G61097, AT1G61100, AT1G61255, AT1G61600, AT1G61640, AT1G61740, AT1G61770, AT1G61840, AT1G61850, AT1G61890, AT1G61980, AT1G62010, AT1G62030,
AT1G62085, AT1G62290, AT1G62305, AT1G62420, AT1G62510, AT1G62690, AT1G62760, AT1G62835, AT1G62950, AT1G62970, AT1G62981, AT1G63010, AT1G63100, AT1G63200, AT1G63210, AT1G63240, AT1G63350, AT1G63430, AT1G63510, AT1G63660, AT1G63740, AT1G63840, AT1G64035, AT1G64050, AT1G64190,
AT1G64250, AT1G64255, AT1G64260, AT1G64295, AT1G64340, AT1G64385, AT1G64460, AT1G64470, AT1G64490, AT1G64510, AT1G64530, AT1G64560, AT1G64870, AT1G64910, AT1G65050, AT1G65090, AT1G65110, AT1G65120, AT1G65130, AT1G65140, AT1G65150, AT1G65180, AT1G65200, AT1G65220, AT1G65230,
AT1G65270, AT1G65280, AT1G65481, AT1G65570, AT1G65920, AT1G66010, AT1G66060, AT1G66080, AT1G66130, AT1G66245, AT1G66250, AT1G66300, AT1G66510, AT1G66553, AT1G66610, AT1G66650, AT1G66660, AT1G66830, AT1G66940, AT1G66990, AT1G67000, AT1G67035, AT1G67120, AT1G67160, AT1G67180,
AT1G67280, AT1G67300, AT1G67310, AT1G67360, AT1G67365, AT1G67460, AT1G67530, AT1G67540, AT1G67590, AT1G67680, AT1G67760, AT1G67792, AT1G67920, AT1G67930, AT1G68040, AT1G68160, AT1G68250, AT1G68260, AT1G68270, AT1G68360, AT1G68400, AT1G68410, AT1G68490, AT1G68670, AT1G68700,
AT1G68710, AT1G68780, AT1G68820, AT1G68905, AT1G68930, AT1G68980, AT1G69030, AT1G69060, AT1G69160, AT1G69250, AT1G69340, AT1G69360, AT1G69420, AT1G69430, AT1G69480, AT1G69570, AT1G69660, AT1G69730, AT1G69860, AT1G70100, AT1G70180, AT1G70200, AT1G70209, AT1G70340, AT1G70500,
AT1G70505, AT1G70518, AT1G70590, AT1G70620, AT1G70780, AT1G70782, AT1G70950, AT1G71000, AT1G71015, AT1G71020, AT1G71460, AT1G71520, AT1G71710, AT1G71810, AT1G71870, AT1G71950, AT1G72010, AT1G72020, AT1G72100, AT1G72141, AT1G72175, AT1G72180, AT1G72190, AT1G72250, AT1G72430,
AT1G72490, AT1G72510, AT1G72540, AT1G72660, AT1G72810, AT1G72840, AT1G72880, AT1G72960, AT1G73020, AT1G73040, AT1G73090, AT1G73210, AT1G73320, AT1G73350, AT1G73380, AT1G73390, AT1G73480, AT1G73530, AT1G73570, AT1G73750, AT1G73810, AT1G73850, AT1G73860, AT1G73890, AT1G73950,
AT1G73970, AT1G73980, AT1G74120, AT1G74150, AT1G74240, AT1G74250, AT1G74330, AT1G74390, AT1G74410, AT1G74490, AT1G74510, AT1G74530, AT1G74750, AT1G74875, AT1G75000, AT1G75280, AT1G75340, AT1G75420, AT1G75760, AT1G75980, AT1G76190, AT1G76240, AT1G76280, AT1G76350, AT1G76370,
AT1G76470, AT1G76590, AT1G76630, AT1G76670, AT1G76728, AT1G76840, AT1G76878, AT1G76940, AT1G77095, AT1G77145, AT1G77150, AT1G77160, AT1G77250, AT1G77290, AT1G77460, AT1G77500, AT1G77520, AT1G77530, AT1G77570, AT1G77580, AT1G77600, AT1G77620, AT1G77640, AT1G77670, AT1G77680,
AT1G77800, AT1G77810, AT1G77855, AT1G77885, AT1G77910, AT1G77932, AT1G78010, AT1G78140, AT1G78150, AT1G78190, AT1G78230, AT1G78310, AT1G78400, AT1G78450, AT1G78530, AT1G78640, AT1G78800, AT1G78880, AT1G78882, AT1G79020, AT1G79060, AT1G79130, AT1G79190, AT1G79240, AT1G79245,
AT1G79390, AT1G79420, AT1G79520, AT1G79570, AT1G79600, AT1G79640, AT1G79720, AT1G79740, AT1G79890, AT1G79950, AT1G80000, AT1G80130, AT1G80230, AT1G80450, AT1G80470, AT1G80520, AT1G80780, AT1G80865, AT1G80870, AT1G80880, AT2G01023, AT2G01031, AT2G01400, AT2G01410, AT2G01510,
AT2G01600, AT2G01710, AT2G01755, AT2G01810, AT2G01900, AT2G02160, AT2G02330, AT2G02640, AT2G02750, AT2G02770, AT2G02780, AT2G02795, AT2G02880, AT2G02890, AT2G02900, AT2G03020, AT2G03140, AT2G03240, AT2G03260, AT2G03360, AT2G03380, AT2G03390, AT2G03560, AT2G03565, AT2G03610,
AT2G03667, AT2G03690, AT2G03770, AT2G03810, AT2G03900, AT2G03955, AT2G04046, AT2G04080, AT2G04120, AT2G04135, AT2G04170, AT2G04220, AT2G04230, AT2G04290, AT2G04305, AT2G04360, AT2G04410, AT2G04440, AT2G04490, AT2G04520, AT2G04540, AT2G04580, AT2G04790, AT2G04795, AT2G04800,
AT2G04840, AT2G05030, AT2G05300, AT2G05310, AT2G05330, AT2G05350, AT2G05360, AT2G05390, AT2G05400, AT2G05410, AT2G05430, AT2G05441, AT2G05490, AT2G05500, AT2G05550, AT2G05610, AT2G05645, AT2G05647, AT2G05755, AT2G05770, AT2G05780, AT2G05810, AT2G05920, AT2G05950, AT2G06000,
AT2G06060, AT2G06170, AT2G06230, AT2G06270, AT2G06296, AT2G06460, AT2G06760, AT2G06822, AT2G06830, AT2G06845, AT2G06880, AT2G06902, AT2G06922, AT2G06930, AT2G06960, AT2G07030, AT2G07070, AT2G07180, AT2G07220, AT2G07310, AT2G07365, AT2G07420, AT2G07510, AT2G07521, AT2G07530,
AT2G07540, AT2G07550, AT2G07650, AT2G07687, AT2G07740, AT2G07788, AT2G07791, AT2G07811, AT2G08986, AT2G09810, AT2G09820, AT2G09920, AT2G09956, AT2G10030, AT2G10070, AT2G10080, AT2G10090, AT2G10150, AT2G10253, AT2G10256, AT2G10405, AT2G10420, AT2G10450, AT2G10530, AT2G10537,
AT2G10605, AT2G10660, AT2G10670, AT2G10735, AT2G10850, AT2G10860, AT2G11170, AT2G11180, AT2G11190, AT2G11230, AT2G11235, AT2G11440, AT2G11600, AT2G11720, AT2G11750, AT2G11830, AT2G12025, AT2G12190, AT2G12330, AT2G12380, AT2G12385, AT2G12408, AT2G12410, AT2G12440, AT2G12557,
AT2G12590, AT2G12620, AT2G12650, AT2G12720, AT2G12770, AT2G12870, AT2G13116, AT2G13190, AT2G13273, AT2G13280, AT2G13300, AT2G13363, AT2G13450, AT2G13469, AT2G13970, AT2G14040, AT2G14160, AT2G14200, AT2G14220, AT2G14288, AT2G14290, AT2G14370, AT2G14415, AT2G14420, AT2G14490,
AT2G14570, AT2G14690, AT2G14692, AT2G14700, AT2G14793, AT2G14796, AT2G14860, AT2G14880, AT2G14900, AT2G14950, AT2G14990, AT2G15045, AT2G15260, AT2G15270, AT2G15292, AT2G15300, AT2G15800, AT2G15840, AT2G15850, AT2G15900, AT2G15910, AT2G15930, AT2G16015, AT2G16210, AT2G16245,
AT2G16367, AT2G16385, AT2G16460, AT2G16586, AT2G16760, AT2G16840, AT2G16860, AT2G16870, AT2G16890, AT2G16895, AT2G16940, AT2G16955, AT2G17030, AT2G17036, AT2G17050, AT2G17070, AT2G17140, AT2G17340, AT2G17477, AT2G17490, AT2G17530, AT2G17600, AT2G17680, AT2G17760, AT2G17930,
AT2G18042, AT2G18140, AT2G18180, AT2G18190, AT2G18220, AT2G18330, AT2G18530, AT2G18540, AT2G18630, AT2G18720, AT2G18780, AT2G18820, AT2G18900, AT2G18940, AT2G18970, AT2G19120, AT2G19130, AT2G19160, AT2G19180, AT2G19200, AT2G19220, AT2G19230, AT2G19260, AT2G19310, AT2G19460,
AT2G19550, AT2G19582, AT2G19650, AT2G19890, AT2G19910, AT2G19920, AT2G20030, AT2G20080, AT2G20100, AT2G20110, AT2G20142, AT2G20298, AT2G20350, AT2G20362, AT2G20420, AT2G20550, AT2G20560, AT2G20650, AT2G20720, AT2G20790, AT2G20940, AT2G20970, AT2G21090, AT2G21100, AT2G21120,
AT2G21130, AT2G21250, AT2G21310, AT2G21480, AT2G21510, AT2G21530, AT2G21550, AT2G21690, AT2G21810, AT2G21860, AT2G21895, AT2G21980, AT2G22400, AT2G22590, AT2G22660, AT2G22690, AT2G23040, AT2G23090, AT2G23093, AT2G23160, AT2G23210, AT2G23330, AT2G23360, AT2G23370, AT2G23450,
AT2G23680, AT2G23700, AT2G23755, AT2G23830, AT2G23834, AT2G23840, AT2G23860, AT2G23910, AT2G23960, AT2G24030, AT2G24040, AT2G24080, AT2G24110, AT2G24130, AT2G24160, AT2G24165, AT2G24230, AT2G24255, AT2G24340, AT2G24360, AT2G24513, AT2G24645, AT2G24660, AT2G24680, AT2G24683,
AT2G24690, AT2G24696, AT2G24748, AT2G24755, AT2G24760, AT2G24860, AT2G24880, AT2G24960, AT2G25040, AT2G25130, AT2G25270, AT2G25305, AT2G25320, AT2G25330, AT2G25355, AT2G25360, AT2G25480, AT2G25500, AT2G25590, AT2G25625, AT2G25720, AT2G25760, AT2G25790, AT2G25830, AT2G25910,
AT2G25950, AT2G25975, AT2G26030, AT2G26110, AT2G26190, AT2G26380, AT2G26440, AT2G26490, AT2G26680, AT2G26690, AT2G26780, AT2G26840, AT2G26860, AT2G26865, AT2G26920, AT2G27060, AT2G27160, AT2G27200, AT2G27360, AT2G27505, AT2G27580, AT2G27630, AT2G27700, AT2G27740, AT2G27770,
AT2G27900, AT2G27980, AT2G28020, AT2G28085, AT2G28280, AT2G28320, AT2G28540, AT2G28625, AT2G28755, AT2G28770, AT2G28810, AT2G28870, AT2G29020, AT2G29030, AT2G29065, AT2G29070, AT2G29220, AT2G29360, AT2G29500, AT2G29600, AT2G29610, AT2G29620, AT2G29670, AT2G29820, AT2G29930,
AT2G30000, AT2G30020, AT2G30120, AT2G30150, AT2G30220, AT2G30300, AT2G30310, AT2G30460, AT2G30480, AT2G30550, AT2G30615, AT2G30630, AT2G30690, AT2G30710, AT2G30820, AT2G31010, AT2G31141, AT2G31220, AT2G31240, AT2G31290, AT2G31432, AT2G31560, AT2G31620, AT2G31730, AT2G31820,
AT2G31985, AT2G32090, AT2G32140, AT2G32170, AT2G32280, AT2G32380, AT2G32450, AT2G32630, AT2G32710, AT2G32750, AT2G32820, AT2G32910, AT2G33000, AT2G33090, AT2G33160, AT2G33200, AT2G33205, AT2G33220, AT2G33280, AT2G33350, AT2G33370, AT2G33420, AT2G33435, AT2G33720, AT2G33793,
AT2G33855, AT2G34040, AT2G34140, AT2G34240, AT2G34250, AT2G34270, AT2G34290, AT2G34300, AT2G34310, AT2G34340, AT2G34355, AT2G34357, AT2G34370, AT2G34460, AT2G34670, AT2G34730, AT2G34750, AT2G34820, AT2G34890, AT2G34930, AT2G35050, AT2G35130, AT2G35155, AT2G35170, AT2G35180,
AT2G35200, AT2G35345, AT2G35410, AT2G35460, AT2G35570, AT2G35590, AT2G35658, AT2G35750, AT2G35830, AT2G35900, AT2G35945, AT2G36030, AT2G36090, AT2G36110, AT2G36220, AT2G36355, AT2G36370, AT2G36430, AT2G36440, AT2G36650, AT2G36680, AT2G36690, AT2G36730, AT2G36810, AT2G36835,
AT2G36854, AT2G36885, AT2G36916, AT2G36920, AT2G36940, AT2G37220, AT2G37362, AT2G37370, AT2G37400, AT2G37440, AT2G37690, AT2G37800, AT2G37840, AT2G37890, AT2G37900, AT2G38010, AT2G38160, AT2G38350, AT2G38520, AT2G38580, AT2G38600, AT2G38680, AT2G38790, AT2G38830, AT2G38900,
AT2G38920, AT2G38970, AT2G39100, AT2G39110, AT2G39300, AT2G39415, AT2G39420, AT2G39430, AT2G39580, AT2G39650, AT2G39690, AT2G39710, AT2G39725, AT2G39750, AT2G39795, AT2G39850, AT2G39855, AT2G39950, AT2G39980, AT2G40085, AT2G40095, AT2G40120, AT2G40290, AT2G40350, AT2G40360,
AT2G40500, AT2G40520, AT2G40560, AT2G40680, AT2G40700, AT2G40720, AT2G40765, AT2G40780, AT2G40980, AT2G41080, AT2G41150, AT2G41160, AT2G41233, AT2G41415, AT2G41620, AT2G41790, AT2G41800, AT2G41820, AT2G41840, AT2G41910, AT2G41945, AT2G41960, AT2G42150, AT2G42247, AT2G42270,
AT2G42290, AT2G42320, AT2G42365, AT2G42395, AT2G42460, AT2G42480, AT2G42490, AT2G42550, AT2G42650, AT2G42700, AT2G42710, AT2G42780, AT2G42860, AT2G42900, AT2G42950, AT2G42990, AT2G43120, AT2G43150, AT2G43160, AT2G43200, AT2G43270, AT2G43340, AT2G43450, AT2G43480, AT2G43490,
AT2G43500, AT2G43560, AT2G43630, AT2G43640, AT2G43700, AT2G43932, AT2G44130, AT2G44200, AT2G44260, AT2G44290, AT2G44430, AT2G44510, AT2G44530, AT2G44580, AT2G44600, AT2G44640, AT2G44670, AT2G44710, AT2G44760, AT2G44770, AT2G44830, AT2G45010, AT2G45060, AT2G45090, AT2G45180,
AT2G45220, AT2G45290, AT2G45340, AT2G45380, AT2G45460, AT2G45500, AT2G45530, AT2G45540, AT2G45590, AT2G45840, AT2G45920, AT2G46375, AT2G46520, AT2G46540, AT2G46550, AT2G46560, AT2G46600, AT2G46735, AT2G46787, AT2G46810, AT2G46850, AT2G46915, AT2G47210, AT2G47250, AT2G47310,
AT2G47330, AT2G47360, AT2G47440, AT2G47560, AT2G47630, AT2G47670, AT2G47720, AT2G47740, AT2G47830, AT2G47960, AT2G48060, AT2G48130, AT3G01060, AT3G01175, AT3G01210, AT3G01319, AT3G01360, AT3G01400, AT3G01560, AT3G01620, AT3G01810, AT3G01860, AT3G02010, AT3G02080, AT3G02100,
AT3G02200, AT3G02360, AT3G02500, AT3G02690, AT3G02770, AT3G02832, AT3G02840, AT3G02880, AT3G02900, AT3G03080, AT3G03140, AT3G03150, AT3G03400, AT3G03440, AT3G03510, AT3G03550, AT3G03570, AT3G03730, AT3G03773, AT3G03790, AT3G03855, AT3G03940, AT3G04000, AT3G04050, AT3G04200
